AIRIM (Homo sapiens): relations recorded in curated interaction databases

AIRIM interacts with ABI2 (IntAct/BioGRID) [PMID 32296183]; ADD1 (BioGRID) [PMID 32296183]; AFG2A (BioGRID) [PMID 26472760]; AFG2B (IntAct/BioGRID) [PMID 28514442, 33961781]; ANTKMT (IntAct/BioGRID) [PMID 32296183]; ATP23 (IntAct/BioGRID) [PMID 32296183]; AVPI1 (IntAct/BioGRID) [PMID 32296183]; BORCS6 (IntAct/BioGRID) [PMID 32296183]; C1QTNF2 (IntAct/BioGRID) [PMID 32296183]; C1orf94 (IntAct/BioGRID) [PMID 25416956]; CBY2 (IntAct/BioGRID) [PMID 25416956, 32296183]; CCDC120 (IntAct/BioGRID) [PMID 32296183]; CCDC125 (IntAct/BioGRID) [PMID 32296183]; CCDC33 (BioGRID) [PMID 32296183]; CCDC88B (IntAct/BioGRID) [PMID 32296183]; CCHCR1 (IntAct/BioGRID) [PMID 32296183]; CDCA4 (IntAct/BioGRID) [PMID 32296183]; CEP55 (IntAct/BioGRID) [PMID 25416956, 30886144, 32296183]; CEP70 (IntAct) [PMID 30886144]; CINP (IntAct/BioGRID) [PMID 25416956, 28514442, 32296183, 33961781]; CRX (IntAct/BioGRID) [PMID 25416956]; CSNK2A1 (BioGRID) [PMID 22548824]; CT55 (IntAct/BioGRID) [PMID 32296183]; CTAG1A (IntAct/BioGRID) [PMID 32296183]; CTAG1B (IntAct/BioGRID) [PMID 32296183].
AIRIM interacts with CUL3 (BioGRID) [PMID 35563538]; DISC1 (IntAct/BioGRID) [PMID 32296183]; ECM1 (IntAct/BioGRID) [PMID 32296183]; ECSIT (IntAct/BioGRID) [PMID 32296183]; ETV6 (BioGRID) [PMID 32296183]; FAM217B (IntAct/BioGRID) [PMID 32296183]; FAM86C1P (IntAct/BioGRID) [PMID 32296183]; FOXP1 (BioGRID) [PMID 32296183]; FTO (IntAct/BioGRID) [PMID 32296183]; GET4 (IntAct/BioGRID) [PMID 32296183]; GIGYF1 (IntAct/BioGRID) [PMID 32296183]; GOLGA2 (IntAct/BioGRID) [PMID 25416956]; GOLGA6A (IntAct/BioGRID) [PMID 32296183]; GOLGA6L9 (IntAct/BioGRID) [PMID 32296183]; HESX1 (IntAct/BioGRID) [PMID 32296183]; HNF4A (BIND) [PMID 14988562]; HNRNPL (BioGRID) [PMID 28611215]; HOOK2 (IntAct/BioGRID) [PMID 32296183]; HOXC8 (IntAct/BioGRID) [PMID 32296183]; IHO1 (IntAct/BioGRID) [PMID 25416956, 32296183]; IKZF1 (IntAct/BioGRID) [PMID 25416956, 32296183]; IKZF3 (IntAct/BioGRID) [PMID 25416956, 32296183]; INKA1 (IntAct/BioGRID) [PMID 32296183]; KATNAL1 (IntAct/BioGRID) [PMID 25416956, 32296183]; KIAA0753 (IntAct/BioGRID) [PMID 32296183].
AIRIM interacts with KIF14 (BioGRID) [PMID 31586073]; KIFC3 (IntAct/BioGRID) [PMID 21516116, 25416956, 32296183]; KLF15 (IntAct/BioGRID) [PMID 32296183]; KRT13 (IntAct/BioGRID) [PMID 25416956]; KRT16 (IntAct/BioGRID) [PMID 32296183]; KRT18 (IntAct/BioGRID) [PMID 32296183]; KRT19 (IntAct/BioGRID) [PMID 25416956, 32296183]; KRT24 (IntAct/BioGRID) [PMID 32296183]; KRT31 (IntAct/BioGRID) [PMID 25416956, 32296183]; KRT35 (IntAct/BioGRID) [PMID 32296183]; KRT40 (IntAct/BioGRID) [PMID 25416956]; KRT75 (IntAct/BioGRID) [PMID 32296183]; KRT76 (IntAct/BioGRID) [PMID 32296183]; KRT80 (IntAct/BioGRID) [PMID 32296183]; KRTAP13-3 (IntAct/BioGRID) [PMID 32296183]; LDOC1 (IntAct/BioGRID) [PMID 25416956]; LMO2 (IntAct/BioGRID) [PMID 32296183]; LZTS2 (IntAct/BioGRID) [PMID 25416956, 32296183]; MBD3L1 (IntAct/BioGRID) [PMID 32296183]; MDM4 (IntAct/BioGRID) [PMID 32296183]; MEI4 (IntAct/BioGRID) [PMID 32296183]; MEOX1 (IntAct/BioGRID) [PMID 32296183]; MEOX2 (IntAct/BioGRID) [PMID 25416956, 32296183]; MIPOL1 (IntAct/BioGRID) [PMID 32296183]; MKRN2 (IntAct/BioGRID) [PMID 25416956].
AIRIM interacts with MOV10 (BioGRID) [PMID 22658674]; MTFR1L (IntAct/BioGRID) [PMID 32296183]; MTUS2 (IntAct/BioGRID) [PMID 25416956]; NDUFB7 (IntAct/BioGRID) [PMID 32296183]; NECAB2 (IntAct/BioGRID) [PMID 25416956, 32296183]; NFKBID (IntAct/BioGRID) [PMID 32296183]; NME4 (IntAct/BioGRID) [PMID 32296183]; NUP54 (IntAct/BioGRID) [PMID 32296183]; NUTM2F (BioGRID) [PMID 32296183]; NXF1 (BioGRID) [PMID 22658674]; OOEP (IntAct/BioGRID) [PMID 32296183]; PAX5 (IntAct/BioGRID) [PMID 32296183]; PAX6 (IntAct/BioGRID) [PMID 32296183]; PAX7 (IntAct/BioGRID) [PMID 32296183]; PBX4 (IntAct/BioGRID) [PMID 32296183]; PDE4DIP (IntAct/BioGRID) [PMID 25416956, 32296183]; PHC2 (IntAct/BioGRID) [PMID 25416956]; PLK4 (IntAct/BioGRID) [PMID 25416956]; PNMA1 (IntAct/BioGRID) [PMID 32296183]; POMC (IntAct/BioGRID) [PMID 32296183]; POU6F2 (IntAct/BioGRID) [PMID 32296183]; PPP1R12C (IntAct/BioGRID) [PMID 25416956, 32296183]; PRDM6 (IntAct/BioGRID) [PMID 32296183]; PRMT5 (IntAct/BioGRID) [PMID 32296183]; PSMB4 (IntAct/BioGRID) [PMID 32296183].
AIRIM interacts with PUDP (IntAct/BioGRID) [PMID 32296183]; REL (IntAct/BioGRID) [PMID 25416956, 32296183]; RINT1 (IntAct/BioGRID) [PMID 25416956, 32296183]; RIPK4 (IntAct/BioGRID) [PMID 26972000]; RNF20 (IntAct/BioGRID) [PMID 32296183]; RNF41 (IntAct/BioGRID) [PMID 25416956, 32296183]; RPH3AL (IntAct/BioGRID) [PMID 32296183]; RUSC1 (IntAct/BioGRID) [PMID 32296183]; SAPCD2 (IntAct/BioGRID) [PMID 32296183]; SDCBP (IntAct/BioGRID) [PMID 25416956]; SERTAD1 (IntAct/BioGRID) [PMID 32296183]; SERTAD2 (IntAct/BioGRID) [PMID 32296183]; SLAIN1 (IntAct/BioGRID) [PMID 32296183]; SMARCD1 (IntAct/BioGRID) [PMID 32296183]; SOCS6 (IntAct/BioGRID) [PMID 32296183]; SORBS3 (IntAct/BioGRID) [PMID 32296183]; SPAG5 (IntAct/BioGRID) [PMID 25416956]; SPMIP6 (IntAct/BioGRID) [PMID 32296183]; STMN3 (IntAct/BioGRID) [PMID 32296183]; STN1 (IntAct/BioGRID) [PMID 32296183]; STX11 (IntAct/BioGRID) [PMID 25416956, 32296183]; TADA2A (IntAct/BioGRID) [PMID 25416956, 32296183]; TASOR2 (IntAct/BioGRID) [PMID 32296183]; TCF12 (IntAct/BioGRID) [PMID 25416956]; TCF4 (IntAct/BioGRID) [PMID 25416956].
AIRIM interacts with TEKT4 (IntAct/BioGRID) [PMID 32296183]; TEPSIN (IntAct/BioGRID) [PMID 32296183]; TFIP11 (IntAct/BioGRID) [PMID 25416956, 32296183]; TLE5 (IntAct/BioGRID) [PMID 25416956, 32296183]; TNNI2 (IntAct/BioGRID) [PMID 32296183]; TRAF1 (IntAct/BioGRID) [PMID 25416956, 32296183]; TRIM27 (IntAct/BioGRID) [PMID 21516116]; TRIM42 (IntAct/BioGRID) [PMID 25416956]; TRIM54 (IntAct/BioGRID) [PMID 25416956, 32296183]; TSGA10IP (IntAct/BioGRID) [PMID 32296183]; TTC12 (IntAct/BioGRID) [PMID 32296183]; TTC23 (IntAct/BioGRID) [PMID 32296183]; TTC23L (IntAct/BioGRID) [PMID 32296183]; UHMK1 (IntAct/BioGRID) [PMID 32296183]; USH1G (IntAct/BioGRID) [PMID 32296183]; USHBP1 (IntAct/BioGRID) [PMID 25416956]; VBP1 (IntAct/BioGRID) [PMID 32296183]; VGLL1 (IntAct/BioGRID) [PMID 32296183]; VPS52 (IntAct/BioGRID) [PMID 25416956, 32296183]; XPO1 (BioGRID) [PMID 26673895]; YPEL3 (BioGRID) [PMID 32296183]; ZBED1 (IntAct/BioGRID) [PMID 21516116, 25416956, 32296183]; ZBTB42 (IntAct/BioGRID) [PMID 32296183]; ZMAT1 (BioGRID) [PMID 32296183]; ZMAT5 (IntAct/BioGRID) [PMID 32296183].
AIRIM interacts with ZMYND12 (IntAct/BioGRID) [PMID 32296183]; ZNF17 (IntAct/BioGRID) [PMID 32296183]; ZNF20 (IntAct/BioGRID) [PMID 32296183]; ZNF398 (IntAct/BioGRID) [PMID 21516116, 25416956]; ZNF420 (IntAct/BioGRID) [PMID 32296183]; ZNF521 (BioGRID) [PMID 32296183]; ZNF688 (IntAct/BioGRID) [PMID 32296183]; ZNF785 (BioGRID) [PMID 32296183]; ZSCAN9 (IntAct/BioGRID) [PMID 32296183].